Organism: Rattus norvegicus
Source: PANTHER Pathway, Enrichment Map gene sets
Note: members projected from human orthologs

Genes (9):
Slc6a15, Slc6a2, Slc6a16, Slc18a2, Slc6a19, Slc6a20a, Slc6a18, Slc18a1, Slc6a3

Pathway: Adrenaline and noradrenaline biosynthesis
Identifier: P00001
